Gene list: hsa-miR-625
Species: Homo sapiens
Database: Harmonizome dataset TargetScan Predicted Conserved microRNA Targets
Description: microRNA 625. microRNAs (miRNAs) are short (20-24 nt) non-coding RNAs that are involved in post-transcriptional regulation of gene expression in multicellular organisms by affecting both the stability and translation of mRNAs. miRNAs are transcribed by RNA polymerase II as part of capped and polyadenylated primary transcripts (pri-miRNAs) that can be either protein-coding or non-coding. The primary transcript is cleaved by the Drosha ribonuclease III enzyme to produce an approximately 70-nt stem-loop precursor miRNA (pre-miRNA), which is further cleaved by the cytoplasmic Dicer ribonuclease to generate the mature miRNA and antisense miRNA star (miRNA*) products. The mature miRNA is incorporated into a RNA-induced silencing complex (RISC), which recognizes target mRNAs through imperfect base pairing with the miRNA and most commonly results in translational inhibition or destabilization of the target mRNA. The RefSeq represents the predicted microRNA stem-loop. [provided by RefSeq, Sep 2009] (NCBI Entrez Gene Database, 693210)
Link: http://www.targetscan.org/cgi-bin/targetscan/vert_70/targetscan.cgi?mirg=hsa-miR-625
Set type: microRNA
Association: target gene-microRNA associations predicted using conserved miRNA seed sequences
Measurement: association by computational motif search

Genes (119):
GHRH, ZFP36L2, ISL1, SERBP1, IGF1, PLPPR5, SPARC, IGF2BP3, EIF2AK3, SERTAD2, MBD2, SSX2IP, CASKIN2, XKR6, HTRA2, P2RY4, FST, USP5, VPS37D, POU3F2, TCEANC2, ARID1A, ABCF3, EMILIN3, DTNB,
GDI1, UBE2K, RAB3A, IGF2BP1, MYH14, HECW2, SLC2A3, PHF24, RAB14, WSCD2, TMEM63B, CACNA2D2, AP1G1, DUSP9, ORMDL3, ATXN1, CALM1, SLC22A8, PKM, TBX6, GLP1R, ARIH2, KCTD21, SKAP2, LARS1,
U2SURP, SEMA6C, FUS, DESI2, ATP1B2, PKNOX2, RHOF, NIPBL, ENGASE, CSMD2, UBTF, CBX6, POU3F1, CACNA1E, SCAMP5, TMEM164, DCUN1D5, MINK1, NFIX, GIT1, PAG1, POMT2, PDE4A, NCDN, MPZ,
PRTG, NTRK3, TBC1D15, SIK2, GET3, AKAP5, PPT2, FOXP2, TMEM260, SRSF1, SHISA7, PDE4D, CRTAP, MEX3A, KIFC2, SCNM1, TNFAIP8L2-SCNM1, PPP1R12C, STX1B, KPNA4, NXPE3, STK16, ZNF385A, PRCD, ATF7,
HM13, CELF3, MARCHF3, NFYA, EFNB1, CAPN6, TAOK1, GAREM2, DSEL, IER2, BBC3, SCAI, CCDC97, RIMBP2, RND2, SYNGR1, GPR180, SIAH3, CCND2
